Organism: Danio rerio
Source: FishEnrichr library GO Biological Process 2018
Set type: genes annotated to a Gene Ontology biological process

Genes (10):
myod1, fosl2, mapk14a, klhl41b, ripor2, mapk14b, myog, myf5, rbm24a, myf6

Gene list: regulation of myoblast differentiation (GO:0045661)
